# obesity

Organism: Homo sapiens
Source: Enrichr library OMIM Expanded
Set type: genes associated with a disease
Resource: http://www.omim.org/downloads

Genes (106):
ADCY1, ADCY2, ADCY5, ADORA2A, ADRB3, AGRP, AHR, AIP, AKAP13, AKR1C2, AOMS1, AOMS2, APC, ARHGEF4, ARNT, AXIN2, BMIQ7, BMIQ8, BUB1, CARTPT, CAV1, CAV3, CCND1, CDK1, CDX2,
CEBPA, CGA, CREB1, CREBBP, CRHR1, CSNK2A1, CSNK2A2, CTBP1, CTNNB1, CXCR2, DRD1, DRD2, EGFR, ENPP1, EP300, FFAR4, FOS, FTO, FUS, GHRL, GIPC1, GNAI2, GNAQ, GNAS, GTF2B,
HDAC2, HDAC8, HMGA2, HNF1A, HNF1B, HNF4A, HSP90AA1, IGF1R, IQGAP1, JAK1, JAK2, KPNA2, LEP, LEPR, LHB, LHCGR, MC3R, MC4R, MEN1, NCOR2, NFKB1, NHERF1, NR0B2, NR2F1, NTRK2,
OPRD1, PCSK1, PIK3R1, PLAG1, POMC, POU2F1, PPARA, PPARG, PPARGC1B, PPP2CA, PRKACA, PTGIR, PTK2, PTPN13, PTPRK, PTPRU, RELA, RGS18, SDC3, SIM1, SLC6A14, SMAD1, STAT3, TFAP2A, THRA,
TSHB, TSHR, UCP1, UCP2, UCP3, VIPR1
